ZBTB34 (zinc finger and BTB domain containing 34)
Homo sapiens, ChEA3 tissue library, hematopoietic

Content: genes co-expressed with the factor in samples of this tissue

Co-expressed genes (300):
RP11-71H17.1, ZNF438, RD3L, GPRASP3, YWHAZ, UBE2V1P6, ZNF804B, RPL23AP33, RP11-373F14.1, RP11-12P19.2, PRYP5, ELOVL7, ATP5MC1P4, OR4D1, CCR12P, OR52V1P, RP11-52I18.1, UCN3, IL36R, MRGPRD, RP11-119J18.1, RP11-667M19.9, GSX1, RP11-145A3.4, FTH1P14,
OR10G7, RP11-483E23.4, SLC25A20P1, AC003973.1, ATRN, MTTP, RP11-452J6.2, PIP4K2A, PARVB, ARL4D, RP11-274M17.1, SGPL1, CEACAMP1, CTD-2552B11.3, MTND6P8, B3GAT2, CD200R1, AC100821.1, SLC7A5P2, ZBTB45P1, CYCSP23, VAMP3, KRT8P25, SOX10, NCOA1,
NSF, OR2AK2, KLKB1, C1GALT1P2, UBTD1, TMPOP2, KDM8, PVRIG2P, RP11-508N22.9, SUGT1P1, AC079741.2, FLVCR2, OSGIN2, TRAV33, PLK4, DCSTAMP, ELF4, AC068279.3, WFDC10B, OR52T1P, WFDC10A, TMEM50A, BZW1, GNA13, SCAPER,
MEAF6P1, YTHDF1, THPO, RFLNB, ARPC3P5, C1DP5, KIFC2, LOC102723475, FMNL1, TRIM9, HMGN2P30, TMEM91, KLF13, RTN3, RPL9P2, ITPRID2, LYPLA2P1, ZCCHC18, AC093162.5, SELENOS, SLC6A6, HOXB2, RP11-584P21.4, PBX2, GABPA,
FAM199X, ARL8A, RNF166, NUFIP2, CTD-3093B17.2, RP11-384B12.3, GRB2, PURB, ALOX12P2, RP11-479F13.1, RP11-436P7.1, FUT4, DLK1, FAM236A, CSGALNACT2, TFE3, FURIN, MTND6P12, FBRS, SERTAD2, RAB1C, ATXN7L3, TPT1, SPI1, NPM1P52,
PNPLA2, NBEAL2, PLEKHM2, DENND5A, ATP8B4, TM6SF1, KRT18P31, TRAV19, GCNT4, GRK2, CNN3P1, HNRNPA1P68, BRD2, MRTFA, MCL1, TGOLN2, AP5B1, WASH5P, PARP8, CRYGA, MAP3K8, SLC7A13, SUPT6H, CREG1, BACH1,
PMPCAP1, ZBTB7B, TET3, GRK6, SLC9A8, LTB4R2, ABHD4, EFHD2, MARK2, NUFIP1P1, GMIP, XAB2, UBXN7, SUN2, USP19, ADGRG3, ITGAM, DENND3, RP3-323K23.3, TMEM164, AP000350.6, KCNAB2, PDK3, CAPRIN1, RP11-77P16.1,
LASP1, ARHGEF2, IRAK3, B4GALT5, ACTG1P23, AC006946.12, ZNF185, RP11-157D18.2, LENG8, CHMP4B, RP11-50E11.2, SEPTIN7P5, TUFT1, ZYX, ANAPC2, XXCOS-LUCA11.5, CCDC88B, CPSF7, OTULIN, FEM1B, SASH3, AC000078.5, RP11-488L18.4, MYH9, CTNNB1,
HNRNPL, SPATA13, RIN3, GNB3, DDX17, VSIR, ACVR1B, LRRTM2, FOSL2, KMT2D, MAPKAPK2, TEPSIN, CFAP100, CDKN1B, RP11-227H4.1, RAB35, CHPF2, CNOT7P1, ESYT2, CCDC22, AQP10, ARRB2, MACROH2A1, MORF4L1P4, LINGO2,
NLGN4X, EMB, H1-10, SH3BP1, CCNL1, CARD19, PREX1, CLK1, SBNO2, RP11-101B14.4, H3-3A, OR2C3, SRRM2, RPL4, B4GALT7, OR4G4P, DTD1, PITPNA, SRMS, HAPSTR1, CORO1A, MYO1F, RP1-309K20.6, MSN, PPP1R18,
MBD6, MAPK8IP3, HNRNPA0, RP3-431A14.4, PPP3R1, RASAL3, INPPL1, TENT5A, SNX18, DOCK2, RAB5C, DDX3X, LRCH4, SPOPL, FRS2, ARHGAP4, OSBPL8, TXNIP, CIC, CARMIL1, TVP23BP2, ACIN1, ISY1-RAB43, DDX39B, RP11-379K17.9,
GLUL, ARHGEF1, ITM2B, JAK1, RP11-778D9.9, EIF2AK2, DCAF15, FLNA, PRAM1, WAS, GNAI2, NDUFA3P2, HNRNPUL1, SRSF5, PLEKHO2, CLCN7, TMPPE, ZC3H11A, RP11-153M7.1, ATP11C, MAFG, KDM5C, S100A9, HNRNPA1P19, MARCHF5
